regulation of actomyosin structure organization
Xenopus laevis, Gene Ontology annotations

Any process that modulates the frequency, rate or extent of the assembly, arrangement of constituent parts, or disassembly of cytoskeletal structures containing both actin and myosin or paramyosin.

Identifier: GO:0110020
Parent terms: is a regulation of actin cytoskeleton organization
Regulates: regulates actomyosin structure organization
Child terms with annotated genes: regulation of stress fiber assembly (6); regulation of cytokinesis, actomyosin contractile ring assembly (2)
Aspect: biological process
Evidence codes: IEA electronic annotation

Genes annotated directly (1):
- itgb1.S (integrin subunit beta 1 S homeolog): acts upstream of or within, IEA

Further genes annotated to more specific terms (8):
- arhgef10.L (Rho guanine nucleotide exchange factor 10 L homeolog)
- ect2.S (epithelial cell transforming 2 S homeolog)
- limch1.L (LIM and calponin homology domains 1 L homeolog)
- arhgef10l.L (Rho guanine nucleotide exchange factor 10 like L homeolog)
- lpar1.L (lysophosphatidic acid receptor 1 L homeolog)
- lpar1.S (lysophosphatidic acid receptor 1 S homeolog)
- arhgef10.S (Rho guanine nucleotide exchange factor 10 S homeolog)
- ect2.L (epithelial cell transforming 2 L homeolog)
